GO term: cyclic nucleotide biosynthetic process
Species: Candida tropicalis MYA-3404
Database: Gene Ontology annotations
Description: The chemical reactions and pathways resulting in the formation of a cyclic nucleotide, a nucleotide in which the phosphate group is in diester linkage to two positions on the sugar residue.
Identifier: GO:0009190
Synonyms: cyclic nucleotide anabolism; cyclic nucleotide biosynthesis; cyclic nucleotide formation; cyclic nucleotide synthesis
Parent terms: is a nucleotide biosynthetic process; is a cyclic nucleotide metabolic process
Child terms with annotated genes: cAMP biosynthetic process (1)
Aspect: biological process
Evidence codes: IEA electronic annotation

Genes annotated directly (1):
- CYR1 (adenylate cyclase): acts upstream of or within, IEA
